Gene set: PTK2
Species: Homo sapiens
Database: Enrichr library KEA 2015
Set type: substrates of a kinase
Resource: http://amp.pharm.mssm.edu/Enrichr

Genes (17):
- ITGB7 (integrin subunit beta 7)
- CDCP1 (CUB domain containing protein 1)
- PTK2 (protein tyrosine kinase 2)
- SHC1 (SHC adaptor protein 1)
- ATP2B4 (ATPase plasma membrane Ca2+ transporting 4)
- WASL (WASP like actin nucleation promoting factor)
- PXN (paxillin)
- GRB7 (growth factor receptor bound protein 7)
- RET (ret proto-oncogene)
- ARHGEF7 (Rho guanine nucleotide exchange factor 7)
- SH3GL1 (SH3 domain containing GRB2 like 1, endophilin A2)
- CTTN (cortactin)
- BCAR1 (BCAR1 scaffold protein, Cas family member)
- BMX (BMX non-receptor tyrosine kinase)
- TRIO (trio Rho guanine nucleotide exchange factor)
- ACTN1 (actinin alpha 1)
- RAC1 (Rac family small GTPase 1)
